PMC10291335-main.pdf-0-PRMT3 PRMT3
Homo sapiens, Enrichr library Rummagene transcription factors

Study: PMC10291335
Set type: gene sets mined from supplementary tables of open-access papers
Resource: https://rummagene.com/

Genes (17):
PRMT1, SUV39H1, DPY30, EED, SETDB2, WDR5, EHMT1, PRMT5, FBL, CARM1, PRMT6, SUV39H2, EHMT2, DYDC1, RBBP5, SETDB1, CXXC1
